Organism: Homo sapiens
Source: Harmonizome dataset Pathway Commons Protein-Protein Interactions
Set type: interacting protein
Association: protein-protein associations from low-throughput or high-throughput protein-protein interaction data
Measurement: association by data aggregation

Genes (66):
- ABCC4 (ATP binding cassette subfamily C member 4 (PEL blood group))
- ADGRL4 (adhesion G protein-coupled receptor L4)
- ATP1B3 (ATPase Na+/K+ transporting subunit beta 3)
- ATP6V0A2 (ATPase H+ transporting V0 subunit a2)
- BNIP3 (BCL2 interacting protein 3)
- BSG (basigin (Ok blood group))
- CD40 (CD40 molecule)
- CD59 (CD59 molecule (CD59 blood group))
- CD63 (CD63 molecule)
- CLDND1 (claudin domain containing 1)
- ELAVL1 (ELAV like RNA binding protein 1)
- EMP1 (epithelial membrane protein 1)
- EMP3 (epithelial membrane protein 3 (MAM blood group))
- EPB42 (erythrocyte membrane protein band 4.2)
- FAP (fibroblast activation protein alpha)
- FAS (Fas cell surface death receptor)
- FCER2 (Fc epsilon receptor II)
- GLMP (glycosylated lysosomal membrane protein)
- GNAI1 (G protein subunit alpha i1)
- HGSNAT (heparan-alpha-glucosaminide N-acetyltransferase)
- ICAM2 (intercellular adhesion molecule 2)
- IL13RA2 (interleukin 13 receptor subunit alpha 2)
- ITGA2 (integrin subunit alpha 2)
- ITGA2B (integrin subunit alpha 2b)
- ITGA4 (integrin subunit alpha 4)
- ITGAV (integrin subunit alpha V)
- ITGB1 (integrin subunit beta 1)
- ITGB3 (integrin subunit beta 3)
- LAMP1 (lysosome associated membrane protein 1)
- LAMP2 (lysosome associated membrane protein 2)
- LNPEP (leucyl and cystinyl aminopeptidase)
- MPZL1 (myelin protein zero like 1)
- MPZL2 (myelin protein zero like 2)
- NPC1 (NPC intracellular cholesterol transporter 1)
- NPTN (neuroplastin)
- NRF1 (nuclear respiratory factor 1)
- P2RY2 (purinergic receptor P2Y2)
- PACC1 (proton activated chloride channel 1)
- PLPP2 (phospholipid phosphatase 2)
- PRNP (prion protein (Kanno blood group))
- PTK2 (protein tyrosine kinase 2)
- PTPRJ (protein tyrosine phosphatase receptor type J)
- RHAG (Rh associated glycoprotein)
- SCARB2 (scavenger receptor class B member 2)
- SIRPA (signal regulatory protein alpha)
- SIRPG (signal regulatory protein gamma)
- SLC11A2 (solute carrier family 11 member 2)
- SLC12A2 (solute carrier family 12 member 2)
- SLC15A4 (solute carrier family 15 member 4)
- SLC29A1 (solute carrier family 29 member 1 (Augustine blood group))
- SLC36A4 (solute carrier family 36 member 4)
- SLC3A2 (solute carrier family 3 member 2)
- SLC43A3 (solute carrier family 43 member 3)
- SLC46A1 (solute carrier family 46 member 1)
- SLC7A1 (solute carrier family 7 member 1)
- SLC9A7 (solute carrier family 9 member A7)
- SLCO3A1 (solute carrier organic anion transporter family member 3A1)
- SPPL2A (signal peptide peptidase like 2A)
- SRC (SRC proto-oncogene, non-receptor tyrosine kinase)
- SYPL1 (synaptophysin like 1)
- THBS1 (thrombospondin 1)
- TMEM181 (transmembrane protein 181)
- TMEM87A (transmembrane protein 87A)
- TSPAN3 (tetraspanin 3)
- UBC (ubiquitin C)
- UBQLN1 (ubiquilin 1)

Gene set: CD47
CD47 molecule. This gene encodes a membrane protein, which is involved in the increase in intracellular calcium concentration that occurs upon cell adhesion to extracellular matrix. The encoded protein is also a receptor for the C-terminal cell binding domain of thrombospondin, and it may play a role in membrane transport and signal transduction. This gene has broad tissue distribution, and is reduced in expression on Rh erythrocytes. Alternatively spliced transcript variants have been found for this gene. [provided by RefSeq, Jul 2010] (NCBI Entrez Gene Database, 961)
Link: http://www.ncbi.nlm.nih.gov/gene/961
